NONMMUG020832
Mus musculus, miEAA, NPInter mature

microRNAs (11):
mmu-miR-140-5p, mmu-miR-149-5p, mmu-miR-193a-3p, mmu-miR-193b-3p, mmu-miR-3064-5p, mmu-miR-3085-3p, mmu-miR-324-5p, mmu-miR-338-3p, mmu-miR-486a-5p, mmu-miR-6369, mmu-miR-6394
